Organism: Sus scrofa
Source: Gene Ontology annotations
Aspect: biological process
Evidence codes: IMP mutant phenotype

Genes annotated directly (2):
- GAL (galanin and GMAP prepropeptide): involved in, IMP (occurs in islet of Langerhans) PMID:8837218
- NPY (neuropeptide Y): involved in, IMP (occurs in islet of Langerhans) PMID:8837218

GO term: positive regulation of somatostatin secretion
Any process that increases the rate, frequency, extent of the regulated release of somatostatin from secretory granules in the D cells of the pancreas.
Identifier: GO:0090274
Parent terms: is a regulation of somatostatin secretion; is a positive regulation of peptide hormone secretion
Regulates: positively regulates somatostatin secretion
